actin cortical patch assembly
Schizosaccharomyces pombe, Gene Ontology annotations

Assembly of an actin cortical patch, a discrete actin-containing structure found at the plasma membrane of fungal cells.

Identifier: GO:0000147
Parent terms: is a cellular component assembly; is a cortical actin cytoskeleton organization; is a actin cortical patch organization
Aspect: biological process
Evidence codes: EXP inferred from experiment; IBA biological aspect of ancestor; IMP mutant phenotype

Genes annotated directly (4):
- arc3 (ARP2/3 actin-organizing complex subunit Arc21): involved in, EXP PMID:21449051
- acp1 (F-actin-capping protein alpha subunit): involved in, IMP PMID:15743909
- acp2 (F-actin-capping protein beta subunit acp2): involved in, IMP PMID:15743909
- dip1 (endocytosis protein Dip1): involved in, IMP PMID:21620704; IBA

Genes annotated directly: involved in, IBA (4):
- shd1 (Sla1 family protein Shd1)
- ppk30 (Ark1/Prk1 family protein kinase Ppk30)
- ppk38 (Ark1/Prk1 family protein kinase Ppk38)
- ppk29 (Ark1/Prk1 family protein kinase Ppk29)
